Organism: Gallus gallus
Source: Gene Ontology annotations
Aspect: biological process
Evidence codes: IEA electronic annotation

Genes annotated directly (3):
- GRID2 (glutamate ionotropic receptor delta type subunit 2): involved in, IEA
- GRM1 (glutamate metabotropic receptor 1): involved in, IEA
- NPY (neuropeptide Y): involved in, IEA

GO term: synaptic signaling via neuropeptide
Cell-cell signaling to or from a synapse, mediated by a peptide.
Identifier: GO:0099538
Parent terms: is a synaptic signaling
